microRNA set: desmosome disassembly (GO:0035921)
Species: Homo sapiens
Database: miEAA, GO Annotations indirect mature

microRNAs (38):
hsa-miR-211-5p, hsa-miR-124-3p, hsa-miR-96-5p, hsa-miR-9-5p, hsa-miR-548aj-3p, hsa-miR-489-3p, hsa-miR-4287, hsa-miR-5701, hsa-miR-548am-3p, hsa-miR-6832-3p, hsa-miR-548ae-3p, hsa-miR-183-5p, hsa-miR-4685-3p, hsa-miR-548aq-3p, hsa-miR-548c-3p, hsa-miR-5582-3p, hsa-miR-506-3p, hsa-miR-1238-3p, hsa-miR-148b-3p, hsa-miR-670-3p, hsa-miR-548x-3p, hsa-miR-497-3p, hsa-miR-1-3p, hsa-miR-138-5p, hsa-miR-218-5p,
hsa-miR-181a-5p, hsa-miR-4691-5p, hsa-miR-182-5p, hsa-miR-204-5p, hsa-miR-6749-3p, hsa-miR-548ah-3p, hsa-miR-30c-5p, hsa-miR-545-3p, hsa-miR-6792-3p, hsa-miR-630, hsa-miR-203a-3p, hsa-miR-128-3p, hsa-miR-548j-3p
